# JAM3

Organism: Homo sapiens
Source: miEAA, NPInter mature

microRNAs (46):
hsa-miR-34b-3p, hsa-miR-4324, hsa-miR-374b-3p, hsa-miR-23a-3p, hsa-miR-378a-3p, hsa-miR-1827, hsa-miR-576-3p, hsa-miR-548w, hsa-miR-7-2-3p, hsa-miR-3171, hsa-miR-380-3p, hsa-miR-506-3p, hsa-miR-548h-5p, hsa-miR-183-3p, hsa-miR-631, hsa-miR-379-3p, hsa-miR-4282, hsa-miR-1305, hsa-miR-548c-3p, hsa-miR-590-3p, hsa-miR-34c-3p, hsa-miR-340-3p, hsa-miR-208b-3p, hsa-miR-30d-3p, hsa-miR-29a-3p,
hsa-miR-624-3p, hsa-miR-208a-3p, hsa-miR-454-3p, hsa-miR-411-3p, hsa-miR-30a-3p, hsa-miR-548d-3p, hsa-miR-7-1-3p, hsa-miR-32-3p, hsa-miR-1226-3p, hsa-miR-449c-3p, hsa-miR-942-5p, hsa-miR-30e-3p, hsa-miR-548a-5p, hsa-miR-130a-3p, hsa-miR-495-3p, hsa-miR-583, hsa-miR-205-3p, hsa-miR-23b-3p, hsa-miR-3163, hsa-miR-431-3p, hsa-miR-4280
